Organism: Homo sapiens
Source: MSigDB 2026.2.Hs, GO biological process

Members (43):
ULBP3 SLC22A13 KLRD1 HLA-G FADD HLA-H HLA-C FCGR2B RAET1L CD1D AZGP1 IL12B IL23R IL12RB1 HLA-DRA RIPK3 NECTIN2 RAET1E HLA-E ULBP1 CD1B AGER ULBP2 IL12A CD1A
KLRC1 IL23A HLA-F HLA-A RAET1G CD1E PTPRC HLA-B XCL1 STX7 CYRIB CD1C PVR CEACAM1 NCKAP1L MR1 LILRB1 HLA-DRB1

Gene set: GOBP_REGULATION_OF_T_CELL_MEDIATED_CYTOTOXICITY
regulation of T cell mediated cytotoxicity
Exact source: GO:0001914
